dCTP
Homo sapiens, DSigDB

Evidence: text mining of abstracts

Genes named with it (9):
- ATP8A2 (ATPase phospholipid transporting 8A2): PMID 20971898, 21315360, 23702198, 20542141, 22490700, 20688917
- DCK (deoxycytidine kinase): PMID 23148236, 23947754, 23239976, 25101980, 22902741, 22490700
- DCTPP1 (dCTP pyrophosphatase 1): PMID 21671327, 21671327, 24085278, 24467396, 24467396
- DUT (deoxyuridine triphosphatase): PMID 23040389, 19879316, 19879316, 23201394, 23201394
- POLA2 (DNA polymerase alpha 2, accessory subunit): PMID 22324853, 23798703, 24100157, 24171480, 23631761
- REV1 (REV1 DNA directed polymerase): PMID 21975119, 24779885, 21167175, 20059978, 20518555, 22910910
- SLC25A1 (solute carrier family 25 member 1): PMID 21553121, 22906065, 23855392, 21315360, 22414689, 23702198
- TAF8 (TATA-box binding protein associated factor 8): PMID 22562137, 24458997, 20952260, 21601535, 24694247, 21975119
- TK2 (thymidine kinase 2): PMID 23148236, 21491329, 22902741, 22902741, 20231284
